Organism: Drosophila melanogaster
Source: Alliance of Genome Resources disease annotations
Evidence codes: IEA electronic annotation

Associated genes (1):
- Pabp2 (Pabp2): implicated, CEA (Df(2R)CA53|Pabp2<55>) PMID:25816335 | implicated via orthology, IEA based on PABPN1 (Hsa)

Disease: oculopharyngeal muscular dystrophy
An autosomal dominant hereditary disease that presents in late in life and is characterized by DYSPHAGIA and progressive ptosis of the eyelids. Mutations in the gene for POLY(A)-BINDING PROTEIN II have been associated with oculopharyngeal muscular dystrophy.
Identifier: DOID:11719
Synonyms: oculopharyngeal dystrophy; oculopharyngeal muscular dystrophies; OPMD; progressive muscular dystrophy, oculopharyngeal type
Parent terms: is a myopathy of extraocular muscle; is a muscular dystrophy
